Gene set: Acute Mountain Sickness
Species: Homo sapiens
Database: Harmonizome dataset DisGeNET Gene-Disease Associations
Description: disease cluster belonging to disease group other (Genetic Association Database)
Link: https://www.disgenet.org/browser/0/1/0/C0238284
Set type: disease
Association: gene-disease associations curated from genetic association studies
Measurement: genetic association by data aggregation from genome-wide association and other genetic association studies

Genes (19):
ACE, ADRB2, AGT, BDKRB1, BDKRB2, EGLN1, EPAS1, EPO, FGF21, GABPA, HIF1A, HIF1AN, HSPA4, IL10, NFE2L2, NOS3, SETD2, SPP1, VEGFA
